interleukin-10 receptor binding
Rattus norvegicus, Gene Ontology annotations

Binding to an interleukin-10 receptor.

Identifier: GO:0005141
Parent terms: is a cytokine receptor binding; is a growth factor receptor binding
Aspect: molecular function
Evidence codes: IDA direct assay; IMP mutant phenotype

Genes annotated directly (1):
- Il10 (interleukin 10): enables, IDA PMID:12405978; IMP PMID:19428551
